Organism: Danio rerio
Source: ZFIN single-gene phenotypes, by affected structure or process
Aspect: zebrafish anatomy

Genes whose perturbation gives this phenotype (7):
- ccm2 (CCM2 scaffold protein): (Notch signaling involved in heart development increased occurrence) ccm2<m201/m201>; s940Tg ZDB-PUB-180125-6; (increased distribution) ccm2<m201/m201>; s940Tg ZDB-PUB-180125-6
- cemip2 (cell migration inducing hyaluronidase 2): (increased distance ventricular myocardium) cemip2<sk38/sk38>; zf528Tg ZDB-PUB-110914-2; (physical object quality) cemip2<sk38/sk38>; zf528Tg ZDB-PUB-110914-2
- kmt2d (lysine methyltransferase 2D): (hypoplastic) kmt2d<zy59/zy59>; la116Tg ZDB-PUB-190904-3; (cell division decreased occurrence) kmt2d<zy59/zy59>; la116Tg ZDB-PUB-190904-3; (separated from ventricular myocardium) kmt2d<zy59/zy59>; la116Tg ZDB-PUB-190904-3; 1 more
- krit1 (KRIT1 ankyrin repeat containing): (mislocalised) krit1<ty219c/ty219c> ZDB-PUB-180125-6; (Notch signaling involved in heart development increased occurrence) krit1<ty219c/ty219c> ZDB-PUB-180125-6
- lamb1a (laminin subunit beta 1a): (increased amount) lamb1a<sh590/sh590> ZDB-PUB-210928-13
- rbx1 (ring-box 1, E3 ubiquitin protein ligase): (malformed) rbx1<bns148/bns148>; ci1Tg ZDB-PUB-210808-13
- tal1 (T-cell acute lymphocytic leukemia 1): (aggregated) sd12Tg; y7Tg + MO5-tal1 + MO6-tal1 (AB) ZDB-PUB-131029-15; (aggregated) WT + MO5-tal1 + MO6-tal1 ZDB-PUB-131029-15; (epithelium aplastic) tal1<t21384/t21384>; y1Tg ZDB-PUB-070828-1

Phenotype: ventricular endocardium
Endocardium that is part of the cardiac ventricle.
Identifier: ZFA:0001615
Parent terms: is a endocardium; part of cardiac ventricle
